Gene list: cation transport (GO:0006812)
Species: Caenorhabditis elegans
Database: WormEnrichr library GO Biological Process AutoRIF
Set type: genes linked to the term through PubMed papers that mention both

Genes (51):
- aak-2 (5'-AMP-activated protein kinase catalytic subunit alpha-2)
- alx-1 (Apoptosis-linked gene 2-interacting protein X 1)
- ccpp-1 (Cytosolic carboxypeptidase 1)
- cdf-2 (Cation efflux protein cytoplasmic domain-containing protein)
- cil-7 (CILiary localization)
- cnnm-5 (Metal transporter cnnm-5)
- cox-5B (COX5B-domain-containing protein)
- cua-1 (P-type Cu(+) transporter)
- cup-5 (Polycystin cation channel PKD1/PKD2 domain-containing protein)
- daf-16 (Forkhead box protein O)
- did-2 (Charged multivesicular body protein 1b)
- egl-3 (Neuroendocrine convertase 2)
- ego-2 (BRO1 domain-containing protein)
- elt-2 (Transcription factor elt-2)
- fpn-1.1 (Solute carrier family 40 member)
- ftn-1 (Ferritin)
- ftn-2 (Ferritin)
- gcn-2 (Eukaryotic translation initiation factor 2-alpha kinase gcn-2)
- gcy-14 (Receptor-type guanylate cyclase gcy-14)
- gpa-1 (Guanine nucleotide-binding protein alpha-1 subunit)
- gpa-2 (Guanine nucleotide-binding protein alpha-2 subunit)
- gplb-1 (Glycoprotein hormone subunit beta domain-containing protein)
- hif-1 (Hypoxia-inducible factor 1;PAS domain-containing protein)
- klp-6 (Kinesin-like protein)
- lig-4 (DNA ligase IV)
- lov-1 (Location of vulva defective 1)
- mdt-15 (Mediator of RNA polymerase II transcription subunit 15)
- mev-1 (Succinate dehydrogenase cytochrome b560 subunit, mitochondrial)
- misc-1 (Mitochondrial 2-oxoglutarate/malate carrier protein)
- mrp-4 (Multidrug resistance-associated protein 1)
- nuo-6 (NADH dehydrogenase)
- ocr-2 (Ion transport domain-containing protein)
- oct-1 (Organic cation transporter 1)
- oct-2 (Major facilitator superfamily (MFS) profile domain-containing protein)
- osm-9 (Ion transport domain-containing protein)
- pbo-4 (Na(+)/H(+) exchanger protein 7)
- pdr-1 (E3 ubiquitin-protein ligase parkin;RBR-type E3 ubiquitin transferase;Ubiquitin-like domain-containing protein)
- pkd-2 (Polycystin-2)
- sek-1 (Dual specificity mitogen-activated protein kinase kinase sek-1)
- skn-1 (BZIP domain-containing protein;Protein skinhead-1)
- slc-25A37 (Mitoferrin)
- slcf-1 (MFS domain-containing protein)
- smf-1 (NRAMP-like transporter smf-1)
- smf-2 (NRAMP-like transporter smf-2)
- smf-3 (NRAMP-like transporter smf-3)
- tax-2 (Cyclic nucleotide-binding domain-containing protein)
- tax-4 (Cyclic nucleotide-gated channel)
- trpa-1 (Ion transport domain-containing protein;Transient receptor potential cation channel subfamily A member 1 homolog)
- ttm-1 (Zinc transporter ttm-1)
- unc-7 (Innexin;Innexin unc-7)
- usp-50 (ubiquitinyl hydrolase 1)
